# pigmentation disease

Organism: Homo sapiens
Source: DISEASES (Jensen lab), knowledge channel; confidence from 1 to 5

A skin disease that is characterized by discoloration of the skin.

Genes annotated directly: confidence 5, MedlinePlus (5):
IKBKG, KRT5, POFUT1, POGLUT1, PSENEN

Further genes annotated to more specific terms (50):
- HPS3 (HPS3 biogenesis of lysosomal organelles complex 2 subunit 1)
- LYST (lysosomal trafficking regulator)
- MYO5A (myosin VA)
- ERCC5 (ERCC excision repair 5, endonuclease)
- DTNBP1 (dystrobrevin binding protein 1)
- ABCC2 (ATP binding cassette subfamily C member 2)
- BRAF (B-Raf proto-oncogene, serine/threonine kinase)
- HPS4 (HPS4 biogenesis of lysosomal organelles complex 3 subunit 2)
- XPA (XPA, DNA damage recognition and repair factor)
- XPC (XPC complex subunit, DNA damage recognition and repair factor)
- SPRED1 (sprouty related EVH1 domain containing 1)
- FLNA (filamin A)
- BLOC1S5 (biogenesis of lysosomal organelles complex 1 subunit 5)
- GPR143 (G protein-coupled receptor 143)
- MLPH (melanophilin)
- BLOC1S3 (biogenesis of lysosomal organelles complex 1 subunit 3)
- MAP2K1 (mitogen-activated protein kinase kinase 1)
- RAF1 (Raf-1 proto-oncogene, serine/threonine kinase)
- ARX (aristaless related homeobox)
- DCT (dopachrome tautomerase)
- ERCC2 (ERCC excision repair 2, TFIIH core complex helicase subunit)
- TYR (tyrosinase)
- SNAI2 (snail family transcriptional repressor 2)
- KIT (KIT proto-oncogene, receptor tyrosine kinase)
- POLH (DNA polymerase eta)
- SLC24A5 (solute carrier family 24 member 5)
- DDB2 (damage specific DNA binding protein 2)
- PTPN22 (protein tyrosine phosphatase non-receptor type 22)
- STK11 (serine/threonine kinase 11)
- MITF (melanocyte inducing transcription factor)
- BLOC1S6 (biogenesis of lysosomal organelles complex 1 subunit 6)
- AP3B1 (adaptor related protein complex 3 subunit beta 1)
- LRMDA (leucine rich melanocyte differentiation associated)
- FGFR2 (fibroblast growth factor receptor 2)
- TYRP1 (tyrosinase related protein 1)
- NLRP1 (NLR family pyrin domain containing 1)
- ERCC1 (ERCC excision repair 1, endonuclease non-catalytic subunit)
- AP3D1 (adaptor related protein complex 3 subunit delta 1)
- OCA2 (OCA2 melanosomal transmembrane protein)
- HPS6 (HPS6 biogenesis of lysosomal organelles complex 2 subunit 3)
- SLC45A2 (solute carrier family 45 member 2)
- ERCC4 (ERCC excision repair 4, endonuclease catalytic subunit)
- PTPN11 (protein tyrosine phosphatase non-receptor type 11)
- KRT14 (keratin 14)
- FGFR3 (fibroblast growth factor receptor 3)
- MC1R (melanocortin 1 receptor)
- HPS5 (HPS5 biogenesis of lysosomal organelles complex 2 subunit 2)
- RAB27A (RAB27A, member RAS oncogene family)
- HPS1 (HPS1 biogenesis of lysosomal organelles complex 3 subunit 1)
- ERCC3 (ERCC excision repair 3, TFIIH core complex helicase subunit)

Identifier: DOID:10123
Synonyms: Ito Syndrome; Pigmentation Disorder; Pigmentation Disorders; Schamberg's disease; Schamberg disease; Schambergs disease
Parent terms: is a skin disease; is a Pathologic Processes
Child terms with annotated genes: xeroderma pigmentosum (9); Griscelli syndrome (3); terminal osseous dysplasia (1); Bloch-Sulzberger syndrome (1); Partington syndrome (1); neonatal jaundice (1); acanthosis nigricans (2); Cafe-au-Lait Spots (1); Hyperpigmentation (12); Hypopigmentation (29)
